Gene list: PMC4905335 F1
Species: Homo sapiens
Database: Enrichr library PFOCR Pathways 2023
Study: PMC4905335
Set type: genes read from a pathway figure of a published paper
Resource: https://pfocr.wikipathways.org/

Genes (9):
ATM BARD1 BRCA1 MDC1 OTUB1 PRDM2 RIF1 RNF168 RNF8
